Gene list: G75798PH
Species: Homo sapiens
Database: Harmonizome dataset GlyGen Glycosylated Proteins
Link: https://glygen.org/glycan/G75798PH
Set type: glycan
Association: protein-ligand (chemical) associations curated from protein association studies
Measurement: association by literature curation

Genes (19):
ACE2, AFM, APOH, F3, HP, HPX, IGHA1, IGHA2, IGHD, IGHE, IGHG1, IGHG2, IGHG3, IGHG4, IGHM, ITIH4, KLK3, LRG1, SERPINA1
